Disease: cataract 1 multiple types
Species: Danio rerio
Database: Alliance of Genome Resources disease annotations
Description: A cataract that has material basis in heterozygous mutation in the gene encoding the alpha-8 subunit of the gap junction protein (GJA8) on chromosome 1q21.
Identifier: DOID:0110231
Synonyms: CAE1; CATARACT 1, MULTIPLE TYPES, WITH OR WITHOUT MICROCORNEA; Cataract, Duffy-Linked; Cataract, Zonular Pulverulent 1; CTRCT1; CZP
Parent terms: is a autosomal dominant disease; is a cataract
Evidence codes: IEA electronic annotation

Associated genes (2):
- gja8a (gap junction protein alpha 8 paralog a): implicated via orthology, IEA based on GJA8 (Hsa), Gja8 (Mmu), Gja8 (Rno)
- gja8b (gap junction protein alpha 8 paralog b): implicated via orthology, IEA based on GJA8 (Hsa), Gja8 (Mmu), Gja8 (Rno)
